Peroxisome biogenesis disorders
Homo sapiens, Enrichr library Rare Diseases GeneRIF Gene Lists

Set type: genes associated with a disease
Resource: https://www.ncbi.nlm.nih.gov/gene/about-generif

Genes (14):
- PEX14 (peroxisomal biogenesis factor 14)
- PEX10 (peroxisomal biogenesis factor 10)
- RBX1 (ring-box 1)
- DDB1 (damage specific DNA binding protein 1)
- PEX16 (peroxisomal biogenesis factor 16)
- PEX1 (peroxisomal biogenesis factor 1)
- PEX11B (peroxisomal biogenesis factor 11 beta)
- CUL4A (cullin 4A)
- PEX5 (peroxisomal biogenesis factor 5)
- PEX26 (peroxisomal biogenesis factor 26)
- ATM (ATM serine/threonine kinase)
- PEX7 (peroxisomal biogenesis factor 7)
- PEX12 (peroxisomal biogenesis factor 12)
- PEX6 (peroxisomal biogenesis factor 6)
